# abnormal splenocyte morphology

Organism: Mus musculus (genes given as human orthologs)
Source: Harmonizome dataset MPO Gene-Phenotype Associations
Set type: phenotype
Association: gene-phenotype associations from phenotyping studies of knockout mice
Measurement: association by various assays depending on phenotype

any structural anomaly of a cell of the spleen (Mammalian Phenotype Ontology, MP_0009332)

Genes (40):
AKAP13, APC, ATM, BCL2L11, BLNK, BMF, BTK, CD34, CRH, DCLRE1C, DIDO1, ESRRA, FAS, FLT3, FOS, GATA1, IKZF1, IL2, IRF1, KLF13, LCN2, LEP, LEPR, LIG4, MTOR,
PATZ1, PKN1, PTPN2, RFTN1, RNF8, STAT5A, STAT5B, TET2, THEMIS, TPX2, TWSG1, USP21, WAS, ZEB1, ZFP36L2

Link: http://www.informatics.jax.org/searches/Phat.cgi?id=MP:0009332
